# blood platelet

Organism: Mus musculus
Source: TISSUES (Jensen lab), knowledge channel; confidence from 1 to 5
Aspect: BrendaTissueOBO

A minute, nonnucleated, disklike cytoplasmic body found in the blood plasma of mammals that is derived from a megakaryocyte and functions to promote blood clotting.

Genes annotated directly (1):
- Pear1 (platelet endothelial aggregation receptor 1): confidence 4, UniProtKB-RC

Identifier: BTO:0000132
Parent terms: part of blood plasma
